# SREBP signalling(Homo sapiens)

Organism: Homo sapiens
Source: Harmonizome dataset WikiPathways Pathways 2014
Set type: pathway

Genes (64):
- ACACA (acetyl-CoA carboxylase alpha)
- ACLY (ATP citrate lyase)
- ACSS1 (acyl-CoA synthetase short chain family member 1)
- AKT1 (AKT serine/threonine kinase 1)
- AMFR (autocrine motility factor receptor)
- ATF6 (activating transcription factor 6)
- CAMP (cathelicidin antimicrobial peptide)
- CDK8 (cyclin dependent kinase 8)
- CREB1 (cAMP responsive element binding protein 1)
- CYP51A1 (cytochrome P450 family 51 subfamily A member 1)
- DBI (diazepam binding inhibitor, acyl-CoA binding protein)
- FASN (fatty acid synthase)
- FDFT1 (farnesyl-diphosphate farnesyltransferase 1)
- FDPS (farnesyl diphosphate synthase)
- FGF21 (fibroblast growth factor 21)
- GPAM (glycerol-3-phosphate acyltransferase, mitochondrial)
- GSK3A (glycogen synthase kinase 3 alpha)
- HMGCR (3-hydroxy-3-methylglutaryl-CoA reductase)
- HMGCS1 (3-hydroxy-3-methylglutaryl-CoA synthase 1)
- IDI1 (isopentenyl-diphosphate delta isomerase 1)
- INS (insulin)
- INSIG1 (insulin induced gene 1)
- INSIG2 (insulin induced gene 2)
- KPNB1 (karyopherin subunit beta 1)
- LDLR (low density lipoprotein receptor)
- LPIN1 (lipin 1)
- LPL (lipoprotein lipase)
- LSS (lanosterol synthase)
- MBTPS1 (membrane bound transcription factor peptidase, site 1)
- MBTPS2 (membrane bound transcription factor peptidase, site 2)
- MDH1 (malate dehydrogenase 1)
- MED15 (mediator complex subunit 15)
- MIR33A (microRNA 33a)
- MIR33B (microRNA 33b)
- MTOR (mechanistic target of rapamycin kinase)
- MVD (mevalonate diphosphate decarboxylase)
- NFYA (nuclear transcription factor Y subunit alpha)
- NR1H2 (nuclear receptor subfamily 1 group H member 2)
- PIK3CA (phosphatidylinositol-4,5-bisphosphate 3-kinase catalytic subunit alpha)
- PPARG (peroxisome proliferator activated receptor gamma)
- PPARGC1B (PPARG coactivator 1 beta)
- PRKACA (protein kinase cAMP-activated catalytic subunit alpha)
- RBP4 (retinol binding protein 4)
- RNF139 (ring finger protein 139)
- SAR1A (secretion associated Ras related GTPase 1A)
- SAR1B (secretion associated Ras related GTPase 1B)
- SCAP (SREBF chaperone)
- SCARB1 (scavenger receptor class B member 1)
- SCD (stearoyl-CoA desaturase)
- SEC13 (SEC13 homolog, nuclear pore and COPII component)
- SEC23A (SEC23 homolog A, COPII component)
- SEC23B (SEC23 homolog B, COPII component)
- SEC24A (SEC24 homolog A, COPII component)
- SEC24B (SEC24 homolog B, COPII component)
- SEC24C (SEC24 homolog C, COPII component)
- SEC24D (SEC24 homolog D, COPII component)
- SEC31A (SEC31 homolog A, COPII component)
- SEC31B (SEC31 homolog B, COPII component)
- SIRT1 (sirtuin 1)
- SP1 (Sp1 transcription factor)
- SQLE (squalene epoxidase)
- SREBF1 (sterol regulatory element binding transcription factor 1)
- SREBF2 (sterol regulatory element binding transcription factor 2)
- YY1 (YY1 transcription factor)

Link: http://www.wikipathways.org/instance/WP1982_r79943
